Organism: Homo sapiens
Source: Gene Ontology annotations
Aspect: biological process
Evidence codes: IBA biological aspect of ancestor; IDA direct assay; IEA electronic annotation; IMP mutant phenotype; ISS sequence or structural similarity; NAS non-traceable author statement

Genes annotated directly (8):
- LHX1 (LIM homeobox 1): involved in, ISS
- FGFR2 (fibroblast growth factor receptor 2): involved in, ISS
- BMP4 (bone morphogenetic protein 4): acts upstream of or within, IDA PMID:8674409
- SZT2 (SZT2 subunit of KICSTOR complex): involved in, ISS
- C12orf57 (chromosome 12 open reading frame 57): involved in, IMP PMID:23453665; IMP PMID:23453666; IMP PMID:23633300; IMP PMID:24798461; 1 more
- IGF2R (insulin like growth factor 2 receptor): involved in, IEA
- STK36 (serine/threonine kinase 36): involved in, ISS; IEA
- SCUBE1 (signal peptide, CUB domain and EGF like domain containing 1): involved in, NAS PMID:12270931

Further genes annotated to more specific terms (5):
- JAK2 (Janus kinase 2)
- KAT8 (lysine acetyltransferase 8)
- KLF4 (KLF transcription factor 4)
- VEGFA (vascular endothelial growth factor A)
- VPS54 (VPS54 subunit of GARP complex)

GO term: post-embryonic development
The process whose specific outcome is the progression of the organism over time, from the completion of embryonic development to the mature structure. See embryonic development.
Identifier: GO:0009791
Parent terms: is a multicellular organismal process; part of multicellular organism development
Child terms with annotated genes: post-embryonic animal morphogenesis (1); post-embryonic camera-type eye development (1); post-embryonic hemopoiesis (3)
